Organism: Danio rerio
Source: ZFIN single-gene phenotypes, by affected structure or process
Aspect: zebrafish anatomy

Genes whose perturbation gives this phenotype (1):
- vav2 (vav guanine nucleotide exchange factor 2): (decreased amount) vav2<ty127/+> ZDB-PUB-970108-4

Phenotype: pelvic radial
Internal skeletal supports of the pelvic fin.
Identifier: ZFA:0000508
Synonyms: pelvic radials
Parent terms: is a radial; part of pelvic fin skeleton
